Organism: Homo sapiens
Source: Enrichr library Jensen COMPARTMENTS
Set type: proteins located in a subcellular compartment
Resource: http://compartments.jensenlab.org/

Genes (53):
AMFR ATXN3 BTRC CD3D CDC25A CDC45 CDT1 CENPA CFTR CUL1 CUL2 DERL1 DNAJB1 ELOC FAF1 FBF1 HMGA1 HUWE1 LTN1 MARCHF6 NEDD4L NEDD8 NR0B2 NSFL1C NUB1
PHF20 PLAA POLR2A PSMD4 RAD23B RALB RNF8 SCD SYVN1 TYR UBD UBE2D2 UBE2H UBE2K UBQLN1 UBQLN2 UBR1 UBR4 UBXN1 UBXN6 UBXN7 UFD1 USH2A USP33 USP5
USP7 VCP VCPIP1

Set: UFD1-NPL4 complex
